Factor: NR2F1 (nuclear receptor subfamily 2 group F member 1) (part 1 of 4)
Species: Homo sapiens
Database: GTRD 20.06
Method: at least one ChIP-seq meta-cluster of the factor in the promoter, -1000 to +100 bp from the transcription start site

Bound genes (11347):
ENSG00000280233, FIZ1, DMRT2, SPAG9, FRYL, TMEM70, NUP210, HORMAD1, SCAMP4, ANKRD11, NAA40, MIR4435-2HG, PDE2A, SRP72, ENSG00000176998, MIR885, INPP5B, CGB2, GOT2, NFYC, PSME3, RUNDC3A, PODNL1, SPTBN2, ENSG00000267905,
ORC2, SMC3, ENSG00000181355, SNORA9, PNPLA2, SLC30A3, CHMP4B, CDCA5, DNAH14, SLX9, CCT2, PIGBOS1, ENSG00000270673, ENSG00000226803, WBP2NL, ENSG00000234614, ENSG00000233723, LINC01778, IL5RA, ENSG00000234626, ENSG00000240875, COL23A1, PKP4, POLE, TVP23B,
TTLL4, FAM66C, ENSG00000253181, RPL12P10, MRPS33, RABEP2, TENT4A, CRNKL1, RUVBL2, AGTPBP1, CARD9, RICTOR, TUBA3C, RNU6-823P, LINC01547, CXXC5, ENSG00000227482, TMEM222, MYO1B, LOC124907978, TRPM1, ADAMTS20, OAT, RAB11B, EIF5A2,
ENSG00000263020, ENSG00000258924, COMMD5, ENSG00000280439, ESPNL, GRIPAP1, ANG, ENSG00000280194, HNRNPR, ENSG00000259579, STK10, ENSG00000236848, NT5C2, SAR1B, MIR4471, ZSWIM7, DISP2, RHOA, ENSG00000275944, DDX31, ENSG00000111671, YES1, PLEKHA7, C19orf25, CYP1B1-AS1,
IGFLR1, BCR, ENSG00000238164, ZFR, MELK, PTS, RGS14, ENSG00000251301, TXLNA, ENSG00000238150, SYNGR2, ENSG00000259275, P2RY2, RRP1B, UQCR11, ENSG00000259826, PDIA5, HCG27, TUBB4B, HNRNPAB, TRDD3, FBXO17, MIDEAS, GOLM2, RCHY1,
SLC25A53, GLUD1P3, RPS24, LINC02280, CLUL1, KCNAB2, VPS53, AC023137.1, TPCN1, NOL10, ENSG00000277527, RPA1, UBL7, MKNK1, RNU4-39P, ARL14EPL, SNAI1, SLC33A1, RBM26-AS1, SCUBE1-AS1, BCAR3, MTHFS, CIPC, EIF1AD, TTBK1,
GPSM3, KIAA1671, CR786580.1, TOR1AIP2, KIF21A, MIR4309, RPLP2P4, CNR2, TMEM138, ENSG00000261553, ENSG00000197943, HPCA, CEACAM20, MAF, ENSG00000259132, ALDH3B2, GSDME, MIR5091, RNU1-134P, RAD17, AC026803.2, AL365295.1, GPBP1L1, TRIM6, ENSG00000241286,
PIK3R1, KLF7, AC005523.1, BACE2, KIAA0232, AURKAIP1, ENSG00000270299, PRKCQ-AS1, TSR2, SLC22A20P, SYT12, PMFBP1, LINC02984, GNG5, KDELR1, ENSG00000259164, ENSG00000224885, ACVR2A, ENSG00000248275, SEMA4B, MYH9, VEGFA, AL691482.3, CRB1, PGM1,
IMMT, NMT1, TIAM2, ENSG00000254233, DKKL1, MRPL28, PEBP1, FAM219A, IPO13, LOC101928796, ENSG00000283620, ENSG00000247199, GAPDH, HK1, ZNF670-ZNF695, ISG15, HSBP1L1, Z93930.3, FAT1, RIT1, CCDC78, PI4KB, ENSG00000273701, ENSG00000243583, ENSG00000256343,
PRRG2, C22orf39, MAN2A2, MCOLN1, GPS1, ENSG00000280603, RNF10, ENSG00000247735, CCDC126, RNA5SP101, LIF-AS1, ENSG00000224467, PATJ, ZZEF1, CLGN, TRAF3, NACC2, RSBN1L, GPSM1, AC093152.1, IVNS1ABP, MYO1C, AIRIM, PFKFB3, SDK2,
LINC00491, LINC02906, LOC124904411, NDUFAF8, MALSU1, CBFA2T3, EFNA2, CDCA2, NAIF1, GCA, IDS, NPY6R, CIAO3, WDR87, PBX2, ENSG00000203497, ZNF430, FLVCR1-DT, PERP, MARCHF4, MDGA1, ENSG00000224331, AC024614.2, EPHB3, AC009126.1,
CDH23, NLE1, ANXA4, FABP5, ALDOC, RNU1-36P, DAB2IP, HS6ST1, HS3ST6, TRIM32, ZNF445, WDR7, NT5DC1, NOS3, CISD2, ARHGEF40, GTF2IP4, NOC2LP1, TENT2, SYNCRIP, URAHP, MSANTD3, CDH24, ILDR2, AC027682.5,
MTMR10, DDHD2, MED19, BIN2, ENSG00000141858, GKAP1, NR4A3, RNF130, DEFB123, AC032019.1, UBXN6, MEAK7, CLASRP, DEFB124, ZBTB48, LMTK1, ENSG00000223910, LINC01364, GUSBP2, CLPTM1, DPF1, STK36, AKAP5, ZNF629, AP001453.1,
SUCLG2-DT, ENSG00000253819, BBIP1, LINC01132, LINC01968, YAE1-DT, MRPL55, AC004803.1, SEC24D, CLIC5, TEN1-CDK3, PPP1R1C, ITGB3BP, EIF5, FAM193B, TLE6, PARP12, BLOC1S5, SGSM1, C3orf38, TPI1P2, RAB4B, CSNK1D, ANKRD13A, PROSER1,
MIR3667HG, ACHE, DFFA, UBR5, HORMAD2, DDO, AC006581.1, PPFIA3, CNEP1R1, GRASLND, TPRA1, VNN2, ROBO3, RASAL3, OST4, ENSG00000280151, BRWD1, FASTKD4, OPA1, AC018521.4, CDH16, MILR1, ZNF775-AS1, UBE4A, HNRNPU,
LIMD2, ENSG00000236643, ENSG00000267001, SBNO1-AS1, DNAH9, ECSIT, FGD4, PSMD9, KCNH2, PARVB, PKD1P6, MIR759, ENSG00000237352, SEC22B, GOLT1B, FBXL13, NDST1, IGSF11, IKZF3, KLF5, CLPTM1L, COL2A1, KGD4, FAM3C, ENSG00000278998,
EPN2, ENSG00000226942, BROX, MIR1302-3, PARD3, AJ009632.2, KCNH6, AL353801.3, MYO18A, MYL6B-AS1, BAHCC1, MMP14, MTPAP, XPOT, PRKG2-AS1, TRIP6, NOX5, ADCY4, AC092068.1, BIRC3, CDK19, COL7A1, CCS, PPIL2, MSR1,
AKIRIN2, TMCC1, AHI1-DT, PAX6, GRAMD2A, AC069287.3, CFAP36, ASXL3, NHSL3, TIPARP, ENSG00000264630, AC004528.2, LOC100652967, AC021613.1, AP001160.2, ENSG00000227036, SLC4A11, TSGA10, MICU3, ENSG00000280137, ENDOG, ENSG00000256372, RNU5E-6P, CDC25B, DST,
AL731684.1, HERC5, ENSG00000244361, SLC30A5, AC005537.1, RPS14, RAB11FIP2, TFF3, CCDC13-AS1, CDIP1, TACO1, BHLHA15, AC092567.1, RBPMS, C1QTNF6, CWC25, ALKBH1, PRKRIP1, TTYH2, RNF115, ZNF892, ENSG00000279861, FAS, WDFY2, UBE2E3,
FNBP4, CCDC57, UNKL, LINC01300, PRSS33, TNFRSF18, LINC03099, ENSG00000227540, ENSG00000228265, DDIT4, NUCB1, TUBA1C, IGSF9B, TNK2, TCF7L2, TMEM53, ZNF317, TP53, RIC8B, MPC1, NUFIP1, RPS20P28, RNU12, HEYL, CSNK2B,
SP6, ECE1, UROS, ASTL, ENSG00000258465, AC022400.4, GYPA, LOC101928525, NDUFS6, CTTNBP2, BASP1-AS1, ZNF512B, RNU6-596P, SLC19A1, AC123595.2, ATXN1, PTPN12, PDLIM2, ABHD16A, UBA2, SNF8, TFB2M, TCAM1P, IKZF1, ENSG00000257359,
RRP7A, ENSG00000262831, PYCARD-AS1, GCN1, RBM15B, UNC93A, ENSG00000254450, MRPS10, VPS8, FLOT2, RIOX1, SUDS3, C1orf167, ENSG00000253669, MYO1E, RPS19BP1, TMEM175, HERC6, DGKA, CXCL11, GAB4, TMEM125, FGF12-AS2, AC010745.2, RAMP1,
SOWAHC, KLRG1, BRAP, ATG2A, MYL11, MXD4, FOXN3, WWC2-AS1, AC145207.7, ENSG00000269035, CCDC124, ENSG00000196951, ENSG00000217372, EXD2, ENSG00000247324, AC007795.1, SYNE2, S100PBP, ZNF431, USP3-AS1, PEA15, ZNF285, ENSG00000215483, TMEM119, MTO1,
CRYBA1, LINC01767, DIPK2A, TIMM10, TAFA5, VPS13B, ATXN7L3, AC119677.1, GUCD1, TAB2, MCRIP2, MADCAM1, TFAP2A, MIR645, TRIM24, YTHDF3, ENSG00000234567, LINC01864, CKB, LINC01664, ZNF16, ATP6V0A2, MNAT1, USE1, MIR4766,
BZW2, ZFP3-DT, CHTOP, AC020931.1, SLC30A9, ATP5F1B, RIOK3, TRCR1, RPS10P6, SMARCD3, ATP8A2, ZNF576, GATA6-AS1, MOGAT3, ENSG00000257135, ENSG00000251151, ZMYND10, MROH2A, BRI3, PFKFB1, VAT1, GGT1, ENSG00000260007, ST3GAL3, BRSK2,
ACBD4, TAMALIN, CCDC107, CCDC149, NPLOC4, ST3GAL2, MIR494, TRGC1, MTCO1P39, GATAD1, SAG, AL356753.1, ENSG00000259707, ICAM5, CHURC1, ENSG00000221857, MIR486-2, HAR1B, FURIN, LOC100506474, ACE2-DT, GMFG, ENSG00000270711, ENSG00000280571, ENSG00000255145,
ACAA1, BUB1, RANBP1, ENSG00000272645, GPR61, ENSG00000242686, SPATA20, ENSG00000267179, SRRM5, LUM, NIF3L1, BNIP3P17, AC012313.7, ENSG00000188850, ENSG00000259350, KCNJ2, ENSG00000230955, BAZ1B, SLC17A2, IER3, AL096869.3, RING1, UTP3, XPO6, NUDT8,
DDX10, IDH1-AS1, ENSG00000215447, NLRP7, COMMD3, LINC02410, MAF1, GEMIN7, UNC50, ENSG00000254635, TXNDC5, KLK15, OSBPL6, AL023806.1, TG, ENSG00000224647, TAF4B, CLINT1, MIR6746, ENSG00000269546, TNFAIP2, RNU6-1013P, APC, OGFOD3, KLC1,
RASSF4, HOMEZ, CSRP1-AS1, MCF2L2, LINC01460, NKD1, SLC15A4, AL020996.1, UBA7, AADAT, EEF2, PUF60, LY6S-AS1, MALAT1, TENM4, SPAG7, EIF4E, C19orf44, LINC03065, MIR153-2, CDCA3, SHMT1, MRPS18B, ENSG00000253125, KANK3,
NKAPP1, U2SURP, LSM1, THAP9, WDR6, SEPSECS, BMPR1A, DRC7, NPRL3, SNX29, PCBP2, EDC4, RNU7-1, SLC5A6, WIPF2, RAP2B, AC079766.1, ENSG00000151327, TMEM132B, CHILL1, SLC30A6-DT, SUPT4H1, PSMD1, SFRP5, PRXL2C,
BCL2L11, GPD1, SGCA, TSPAN31, CLDN14-AS1, ENSG00000228225, LRP5L, IL1B, AL133268.3, NEB, VPS37D, ARMC6, NDUFB9, FUT1, ADAM17, DIDO1, POLDIP3, CELF1, C1orf220, HISLA, LINC01843, TMED8, DPY19L1, SMPD2, ENSG00000225832,
KIF3C, ALOX5AP, TUBGCP4, DLL1, ZNF688, GXYLT1, RPL7AP74, DNAJB12, LHFPL5, ENSG00000228816, PKM, SULF1, DDX11-AS1, TTC32, EMG1-1, FBLN1, AHRR, CKAP2, AP003306.1, KCNK5, C18orf54, TMEM179, KRIT1, FRMPD2, COQ7,
CALCOCO2, CYBB, ENSG00000283299, ENSG00000242244, ENSG00000225098, GRAP2, AC082651.4, QARS1, HEPH, PTPN23, TOR3A, ENSG00000238290, RASSF5, VARS1, FHOD3, TAGLN2, ZNF32, TFCP2, LOC100420214, ENSG00000267220, FKBP5, ADAT3, RCC1, ZDHHC5, LBH,
CHAF1A, PSMB3, CIB2, PPM1F, KPNA1, ZBTB7B, LGI4, STIM1, CCL23, CRACR2B, ACE2, SNX27, ENTPD3-AS1, LINC00445, TDRD7, MAP4K2, PDRG1, SH2D2A, AF230666.1, BRPF3, NALT1, CUEDC1, KRT36, ZBTB45, LAMC2,
CLSTN2, TXNDC15, ARID1B, LIPC, ENSG00000234174, SEMA4C, SDCBP2, IFT38, AC016907.2, PIGC, HELZ2, ENSG00000204003, TMEM132A, CYP4V2, ZNF564, PNISR, ENSG00000239405, USP38-DT, DENND5B-AS1, GPR35, AJUBA, CMTM8, RABEP1, CEBPB, RPSAP31,
RNA5SP222, LOC124904669, E2F2, IL4R, RETREG3, IREB2, CEROX1, PPA2, ARFRP1, EARS2, SPIDR, SLMAP, ENSG00000251675, ZNF331, TMCC1-DT, ANKHD1, C8orf82, FCRL6, PDCD10, ABLIM1, ESF1, NINL, AC010271.2, SKAP1-AS2, TYSND1,
NAF1, TSPAN18, DCST2, DMXL1, FAM168B, AHNAK, PXT1, ZBED11, MTM1, UBXN7, ERVE-5, CORO1B, CD101-AS1, AC090844.2, SLC5A5, NFRKB, LIMK1, LOC100287290, NR3C1, IER2, AC107884.2, SMARCA5, PNCK, HS3ST3A1, CDK5RAP3,
TATDN3, ENO2, MPV17L2, STAM2, LRRC1, AL136309.4, AC092944.1, KLK6, TSPOAP1, AC013565.3, USP41P, ENSG00000267475, PSMA1, MB, CCL20, DHX35, RHBDF2, WNK4, ENSG00000270090, CSRP1, APH1B, ZCCHC10, TRAF3IP2, DNAI1, ENSG00000228175,
AKNAD1, ATG16L2, RDH12, LINC02243, ENSG00000163156, BAIAP2, CCDC47, DENND4C, TNXB, SHOC2, STAT3, RPL10, LOC124900179, JKAMP, GLI3, LINC02453, LGALS3, FBXL19, POLD4, TEPSIN, TPSP2, UFC1, KCNJ2-AS1, ENSG00000281446, PTRH1,
CTSF, RWDD3-DT, SLC16A12, VBP1, ENSG00000188828, RNF186, TARS1, NHP2, SCPEP1, ARFGAP1, BMP7, ZNF341, RUVBL1, UBA5, SGPP1, EEPD1, INTS15, MEF2A, TMEM135, ORM2, PSMD13, KAZN, MACO1, ZNF740, CRIP2,
STX16-NPEPL1, EVI5, PART1, PMCH, ENOX2, RNU6-502P, ARMH2, LOC124903956, RXRA, N4BP2L2, SVOPL, DSP, AC068790.4, RNF34, DCTPP1, VWA7, C2orf78, PRCC, CYP51A1-AS1, SLC29A1, AC064801.1, B3GLCT, FOXN3-AS2, UTP4, PRSS21,
UCA1, GNB1L, ENSG00000182109, ENSG00000218757, CCNQ, SLC38A6, EDRF1-DT, AL035701.1, ARHGEF10, RAB6A, PPFIBP2, HECTD3, CTNS, RIMOC1, CD3D, DOT1L, ENSG00000259786, LOC105371734, ITGB7, ZNF496, SEC24B-AS1, SNRPA1-DT, ENSG00000248884, AC044849.1, SLC22A4,
USP34, LOC101929609, AL353581.1, FOSB, ZNF148, ENSG00000269153, SLC12A8, GBA2, ANK2, ENSG00000224471, AC114401.1, ZBED6, RNA5SP207, NRP1, AC090607.5, ABCC6, ABHD1, FGR, AL021878.2, ANKRD13B, FOSL1, MIR4513, MIR4729, SBNO2, AL772337.2,
RGS9BP, RELL2, GRK6, PICK1, FABP3, IRF2, MTIF2, ENSG00000275033, ATM, EPM2A-DT, NAA20, HIVEP1, NRL, WASH3P, RALGPS1, ENSG00000260249, RNF141, TSC2, CAPS2, AL109914.1, EPS15L1, ASTN2, ALDH4A1, ENSG00000254100, UIMC1,
GLRA1, LZTS1-AS1, ACSL5, ENSG00000273171, TMEM167B-DT, ENSG00000227775, ACSL1, CD80, ILF3, COPB2-DT, RETREG2, LINC00957, IGDCC3, MBL2, DPY19L4, C7, ATIC, IL21R, POLE4, GNLY, ENSG00000230882, RN7SKP15, KCTD21, SULT1C2, ARPC5,
ZNF567, NUP50, PACS2, FILIP1L, ZNF839, SGCD, PGC, NBPF1, GLIS2, TACC1, ENSG00000236500, TSPEAR-AS1, CCDC148, RN7SL838P, MUC12, LOC105371022, ENSG00000256128, GLYCTK, ZNF93, VIPR1, ENSG00000226944, AC245052.7, SERPING1, ALKBH2, RAB21,
FAM216A, UBB, ENSG00000257327, ENSG00000279446, AC005785.1, FAHD1, POFUT2, PPIH, ISM2, TMPRSS6, GSS, PATL1, FRG1BP, ARHGAP21, PGLS-DT, DUT, ILKAP, CCNG2, ENSG00000234928, RAB11FIP4, FGF14-IT1, TCFL5, ZKSCAN2-DT, ENSG00000237888, CTSO,
OTUD1, SMAD5, ATP5MG, CACNG7, CES4A, EXT2, RESP18, ENSG00000273004, HOXC13, ENSG00000225506, AC005008.2, C8orf44, ART5, ENSG00000280426, LOC124903670, MIR3622B, FAM20C, ENSG00000271430, NAPG, LINC02965, NCAPD3, LRRN4CL, ARHGEF18, FKBP14, ZNF556,
ENSG00000244255, ENSG00000274798, AC123768.2, FAM193A, LUC7L, NXPH3, NDUFS7, NRN1L, SLC49A3, ALDH5A1, SVIL, ZFYVE26, BAG3, PRECSIT, NUDCD3, BATF2, SNHG10, PCNA, RCOR1, AC116351.2, NPC1, SLC36A1, BTNL9, TRPC5, ELK1,
INHA, ANKRD55, BAD, ENSG00000279617, SLC44A4, WDHD1, RARRES2, C11orf24, SERTAD3, WARS1, AC004825.2, RNA5SP72, ENSG00000258675, GEN1, ANKRD17, CREBRF, ENSG00000253887, BMI1, CYP2U1-AS1, LRRC8D, SH2D3A, EFHD1, SP5, YOD1, ENSG00000154874,
PRR16, TMEM102, UBTD2, ENSG00000184220, FUNDC2, VAPA, NEK9, PLA2G12B, GNAL, AL390294.1, COPS6, LINC02985, TICAM2, ZNF106, ZNF416, GSPT1, RBAK, PCDH10-DT, PSORS1C1, BCL6, PIAS1, PSAP, MEIG1, AC084036.1, SEMA4A,
APOOL, GARIN5A, RHBDD2, SLC24A1, TTC9-DT, MARCHF2, VMA12, MVK, PPP6R2, C5orf58, SNORD100, DLEU2, ZFP64, AASDHPPT, RSRP1, CAMK2N1, AC073314.1, EGFL7, CCDC137P1, PPP4R1, TWF1, SLC25A36, MRPL2, SLC25A13, BHLHE40,
AC083900.1, TTC13, NANS, MIR6833, AC008735.2, UROD, DCTN2, C3orf80, MMS19, LOC101928053, NLRP8, RUNX1T1, PTPDC1, ETV4, KIF1A, ETFDH, TBC1D9B, LINC02169, MCM2, N4BP2L1, BUD31, MANSC1, LINC02790, C19orf12, BMP1,
APOLTP, E2F3, NFKB2, CCAR2, ENSG00000238022, PSEN1, C4BPB, MIAT, GET1, CRHBP, TMEM255B, ACACA, SF3B2, ADCK2, GRIN2C, ANPEP, SP7, DDX59, BANK1, SSNA1, NOL7, S100A6, AC022364.1, SDF4, PIK3R5,
RB1-DT, GLYATL1, ATP2B2, SIGLEC17P, ENSG00000181135, OFD1, TRIM31, CDK5R1, LDC1P, UBE2S, RNA5SP481, APAF1, ZNF524, KLHL10, HOOK3, CARF, ENSG00000224321, USP5, EPB41L4B, SIDT1, ENSG00000224732, UNC45A, HPS1, KIF2A, HDAC11,
SFMBT2, NEO1, SPATA24, MIR152, ENSG00000272172, GSE1, LBX1, IGHMBP2, AL591926.5, ENSG00000245281, AL354919.1, NMD3, CLCA1, QNG1, RBCK1, MAZ, AC007128.2, MTA1, AATBC, AC079336.1, NTNG2, GPR82, TACSTD2, ENSG00000280035, NUP42,
COPZ1, KRTCAP3, ENSG00000235189, CDCA8, EHBP1, SAMD15, ENSG00000259003, ALDH2, CHIT1, ARL2-SNX15, PXK, AL357314.1, ISG20, PRIMPOL, CDC23, GCSAML, SLCO1A2, DDX55, AC087239.1, ADGRV1, PSMD5, AL583722.2, RBM20, UBA3, AL158835.2,
SLC9A1, ENSG00000260031, CHFR, MAST1, NSUN5, RASSF6, VPS9D1-AS1, ADPRS, PIK3R5-DT, XRCC4, LOC124904039, LOC124902333, ENSG00000266913, GTF2I, AC079384.1, ENSG00000229167, SLC5A3, Z97353.2, AC068987.2, RPL6, SKIL, PRTG, THBS2, HEXA-AS1, CGB3,
CLCN2, THEM6, AC096759.2, SIRT4, SND1, LINC00607, TLE5, AL109741.3, RN7SKP130, ALAS1, KDM2A, IL11RA, TLE1, ENSG00000279879, MIR6786, ENSG00000260000, ENSG00000281490, ENSG00000279137, ENSG00000199218, HNRNPCP9, IQSEC1, ENSG00000235035, ATXN10, SLC35D2, DARS1,
FZD5, GCLM, LOC105372705, GNG4, GIGYF2, LOC107986837, AP003128.1, LOC100128548, EMILIN2, AQP8, IL23R, ENSG00000254367, SLC25A35, MYO7A, SLC35G1, PAPOLB, CCDC88B, TILRLS, ENSG00000173366, LOC101927702, EXOC3L2, TMC5, PRKAB1, FAM185A, EPHA10,
ACTR3, MRPL20-AS1, ENSG00000259342, RFX2, ENSG00000279929, DSP-AS1, RNA5SP131, KPNA3, TGFA, MIR3944, LINC02893, CPXM1, SAFB, TM9SF2, SIRT7, SUGT1, AP001781.1, NEDD1, SLC25A18, ZFP91, APOB, BCRP7, ITGAL, NSUN5P2, USP32,
ENSG00000271500, TMEM220, ZNF561-AS1, LOC105370532, GALM, NEMF, RNA5SP96, OLFM2, ARHGAP20, LBP, TENT5D, PROZ, TBCK, SCAT2, ZBTB16, MRPL24, SYNJ2BP, KMT2D, WDR27, ENTPD7, RAB11FIP5, COX10, ENSG00000272410, HERC4, CREG1,
ENSG00000255992, PRKCD, ENSG00000279852, MGA, CYB5B, KDSR, ZNF449, ENSG00000257341, AP002856.3, PDSS2, SCRN3, LOC105370947, ZMYM3, KLF10, ENSG00000267642, TBC1D4, CCR5AS, ENSG00000240180, CFL1P1, RPP38-DT, HSPB6, ENSG00000256925, PLB1, CNOT6L, SLC39A7,
ITPRIP, DDB2, DOCK6, RBM43, AP5S1, AC005696.1, AC004069.1, ENSG00000254699, C2CD2L, NFKBIA, LINC01962, STAMBP, AL513211.1, SCARB2, ENSG00000165121, EMC10, TMPRSS3, CHML, RNU4-92P, FAM168A, AP000692.2, CYB5R2, AF129075.2, CT69, LFNG,
RHNO1, TIAL1, PELATON, TSPAN2, ENSG00000260669, CNNM4, EFNA1, RO60, ENSG00000257254, DNAAF5, STRA6, KAT6B, ENSG00000257488, BCOR, SPTBN1, TMEM184A, KLRK1-AS1, RASIP1, AP004609.1, BNIP3, NDUFA11, RPL21P63, SNAP25-AS1, ALDH1L1-AS2, NSDHL,
ASXL1, ENSG00000278969, MYCN, DNMBP, ENSG00000280113, DYNC1LI2, ENSG00000260498, TYK2, USP53, ROBO2, NFIX, CHST10, DOP1B, ANGPTL1, MEF2C, PAPPA, LINC01101, YIF1B, ADPGK, RNF26, GSDMD, LIPT2-AS1, LIMD1, POGZ, ITPKA,
MGC12916, AL133343.1, C6orf163, DRAM1, MTND1P5, PHB2, WDR18, PLEKHG2, MSANTD4, ENSG00000272281, ZDHHC4, ENSG00000250496, PANK2, ASNSD1, GMDS-DT, SH3GLB2, SYNJ2BP-COX16, MIEN1, ENSG00000196826, EMG1, COLEC11, UFD1-AS1, TSPAN14, ATPAF1, BTN2A2,
ENSG00000270316, AL157414.1, SCN1B, SELENON, AL158847.1, MINDY2-DT, TSSK6, GLTC1, MIR4650-2, MIR5696, RHOH, AC104389.2, ENSG00000245468, NUP43, ZNF724, ENSG00000216621, TPRG1LP1, SLC43A2, ENSG00000237879, SWI5, PKD1L2, PPP2R5D, SCAP, AC099681.2, TEX38,
SBF2, PYGO2, ENSG00000272384, MDN1, PTPN18, SIRPB2, RPL27, SH2D7, IRS1, HLA-DRB1, TTC6, C8orf76, CKS1B, STAG3L4, LINC02266, NHLRC1, ZNF687, ENSG00000273047, PARP1, ENSG00000255663, RNF145, CA5A, TNRC6B, BANF1, MIR33A,
ARNT, NDUFA2, NBPF9, RAB22A, RSL24D1, HNRNPMP1, AKR1C2, CCT6P3, TOB1, CCDC80, PHLDB1, SYNE3-AS1, RNU6-163P, ARL5A, PCED1A, UMAD1, PTK2B, HSD17B7, AC139530.1, MKI67, GRK2, RGR, DAZAP1, ENSG00000262304, FAM99B,
CXADR, ENSG00000267265, GIPR, TLCD1, AP000777.1, SLC22A23, RASA3, GPRIN1, AL807740.1, MAP4K1, CITED4, LOC105369908, HDAC9, ENSG00000226419, SLC12A5-AS1, NRBF2, PGGT1B, ZNF488, UNC13A, ENSG00000269945, HCP5, BRD9, ENSG00000279874, RNU6-1320P, PDCL,
NPPA-AS1, ZNF764, ENSG00000272282, NRSN2-AS1, ETV3, WDR55, ENSG00000225446, LOC124903387, ITIH1, PPM1J, MIR193A, ENSG00000266959, AL035420.3, ARID2, SLC9A2, ENSG00000226659, ARHGEF25, LOC105369728, CYP19A1, NAMPT-AS1, ENSG00000258159, HEATR5A-DT, ENSG00000283179, ENSG00000223768, GABARAPL1,
FERRY3, MIR324, CPAP, NBR2, PPP1CA, GRM1, SQLE, THOC7, AL158055.1, SPTAN1, PLOD3, ENSG00000273015, ENSG00000237797, HBD, YTHDF1, AC117498.1, ALDH1A3, LOC100128655, FCGR2A, MIR194-2HG, SPACA6-AS1, POMP, IMPDH1, MIR4530, IRAG2,
CIZ1, CIMIP5, GSTM4, WDR24, GSTA5, SLC9A8, SCAI, RANBP10, KLHL21, AP003174.1, IER5L, AC091271.1, ENSG00000213707, AMACR, UBE3D, PRKN, TMEM179B, AC018521.6, LAPTM4A, ZEB1, PIK3AP1, AL353708.3, TIMM44, MRNIP-DT, INTU,
GLRX5, PDF, SAXO2, CDIPT, BCAP29, ENSG00000280357, RAB12, C1orf105, AL358473.1, LINC01484, EPS15-AS1, P2RX4, YTHDC2, ENSG00000275785, ATP11A-AS1, VPS54, ENSG00000280303, NUDCD2, CRYM, ENSG00000269243, B4GALT3, NPDC1, AC093484.2, SLC25A37, AC125494.3,
UBE2L3, CDRT15P3, PLA2G12A, NCOA3, GLRX, SCAF1, AKR1B15, FPGS, MTR, CEP57L1, ENSG00000238224, BORCS7, ZNF672, SCML2, AURKA, LIFR, PLAT, SELENOM, TENT4B, AC020908.3, RNU6-615P, DCXR, DMAP1, MINAR2, RGS20,
WDFY1, SNHG17, TAF1A, LSP1, WDR83OS, TRAF3IP2-AS1, AC005323.1, ZNF627, TMEM43, HMG20B, FABP5P3, FLYWCH2, MMP11, MRNIP, SPTLC1, PLA2G6, AC073052.2, WDR47, ENSG00000233858, PCLAF, ART1, ENSG00000228146, ARV1, RFX1, C1RL,
GMDS, GTF2F1, ZEB2, RAB39A, HGH1, CHMP6, PPID, PRSS22, FAM76A, RAVER1, IPO8, KMT2C, TMPRSS5, CRYBB1, BCL2L1, KLHL17, OSGIN1, HTT, CYFIP1, HS1BP3-IT1, MEI1, PCGF5, KLHL41, AQP11, WDR43,
TCP1, ENSG00000237436, TIMMDC1, ENSG00000226243, STK35, COX17, TRIM52, COQ4, MTOR, ASAP3, RPL17P33, CCN2, FBXO31, ARSB, GLT8D1, PCAT19, TANC1, NEDD9, ENSG00000214772, MIR3976HG, PLA2G4F, DDX5, RPS27AP4, OAZ2, ENSG00000256837,
GDF9, NAT8, ENSG00000224001, BNIP2, ENSG00000169662, LOC100506444, ENSG00000262728, MIR4664, ENSG00000263370, RNF149, ACIN1, LOC105371079, THBS3, FBXW7, TAF12, PDE4D, RTL9, ENSG00000213904, TOPBP1, ENSG00000239641, BEND3, RN7SL371P, ZNF219, RPS10-NUDT3, TIPIN,
ENSG00000226783, ENSG00000242759, QSER1, ENSG00000258402, OTULIN, GSTK1, PADI2, MAP1LC3B, PRKAG2, SULT2A1, ANKRA2, APOBEC3D, ADTRP, OLMALINC, LAMA4, ENSG00000267518, ALDH1A1, SLFNL1, ENSG00000280367, LMO2, LINC00665, EIF2A, DUSP1, AC091729.2, HSPA1A,
ARIH2, DDX11L10, DDIT3, TOMM40, AL356017.1, NDUFAB1, MTCH1, B3GNT5, SLC1A4, ENSG00000233038, MICA, AC073508.3, ENSG00000273189, ERICH1, MMAB, TMEM50A, DNAAF6, PCSK1, TRMT9B, NTN1, ENSG00000279322, PDGFRB, ACAD10, RN7SL744P, RGPD8,
AC084871.1, PLA2G4D, AFMID, RHOT2, ENSG00000260892, FANK1-AS1, KIF20A, KLHL9, ZNF835, SHC2, SLC39A5, NUTM2B-AS1, HDDC2, MCFD2, MIR4526, CD276, WDPCP, ENSG00000236591, AC007950.2, BSDC1, PEAK1, ENSG00000248740, OPTN, ENSG00000264066, ZNF586,
TIGAR, APLP2, SREBF2, OSMR, ENSG00000249494, DGKE, RPS20, ERBB2, ENSG00000258404, LMX1B, SLC2A11, CCDC22, ARFGEF1, AC005703.1, FBXO30, SORD, DUS1L, SRRM3, LOC124905134, RNU5F-3P, FBL, PAK4, PDS5A, MIR4453HG, RPS4XP16,
P2RX6, RALGAPA2, ZMAT1, CCNF, RRM1, ENPP2, SLC10A1, NCSTN, MIR3913-1, UPF3A, FRS2, RREB1, ASB1, NIN, SMAD6, NRN1, PCGF1, MTMR4, PNPLA6, ANXA5, ILRUN, JAKMIP1, UBR4, ZNF584, ANKDD1B,
UCKL1, FGFR3P6, ADAP2, APOO, LINC02352, SNORA74C-1, CINP, ENSG00000261725, PAIP2, ENSG00000236514, ABCA2, USP37, TDG, DCAF17, ELN-AS1, GRAMD2B, ULK4, RBM25, ENSG00000227233, NEU1, KLHDC9, FBXL14, PLEKHB2, ENSG00000258048, AC008738.6,
GSK3B-DT, PPP6R3, ANLN, TMEM101, DNMT1, AC007114.2, AC090164.2, C8G, LIG4, DNMT3A, MED23, MX2, NME1, SLC25A10, RANGRF, BBC3, AC020910.5, SEC24C, FBXL15, TMEM33, ENSG00000281159, TMSB10, SELENOS, CXCR4, ENSG00000197099,
GAS6-DT, SFI1, TMBIM6, TBCD, ZFAND2B, RFNG, SNAPIN, AMFR, METTL21A, ZNF155, WDR90, NUB1, EEF1D, BRD3, MECOM, DLGAP1-AS6, SERPINB1, HMGB1, TIGD4, ENSG00000249572, NAA50, TMEM275, FAM3A, ENSG00000180385, SARS1,
PFKL, ENSG00000226570, SRPK3, NABP2, EML6, AP001893.3, CASP9, ENSG00000225746, ZNF778-DT, RNF19A, GPR18, PRPSAP1, LINC01909, UBE4B, ICE1, LINC02579, ITGAX, ENSG00000234193, OSER1-DT, LATS2, TMA7, MAPK9-DT, NDEL1, ATP5MC2, LILRB1,
TNRC6C-AS1, YPEL5, HINFP, CETN2, ENSG00000226515, ENSG00000276089, BHLHE40-AS1, CLIP4, AL590666.1, ATP5PF, ENSG00000226386, CAV1, SRGAP1, CP, FLOT1, HOOK1, ENSG00000223725, FBXW8, MIR4425, SGO2, BMP8B, ENSG00000223475, PDGFC, TNKS2-DT, DRG2,
SMARCA2, RPL9P22, AXIN2, SELENOF, ENSG00000260774, FNDC3A, ENTPD6, SEPTIN11, ENTPD8, ENSG00000258504, IL18R1, FGF18, AP1B1, CD2BP2, ZSCAN9, CD40, YDJC, HLTF-AS1, RNF103-CHMP3, FOXK2, MMP2, PI16, CERS3, CENPT, ACTR10,
CLSTN3, EMC1, DOCK2, ST3GAL4, ST3GAL5, ATF3, MINDY1, TIGD3, RIPOR1, ENSG00000271414, MARS1, ABCA12, ZNF554, DYNLT2, SEMA4G, CCDC60, U2AF2, OBI1-AS1, WDR12, MIR298, CHCHD3, ENSG00000269961, SMAD9, AC068196.1, EMSY,
MAGEA12, PCBD2, PHB1, TSLIG3C, ENSG00000279930, MIR7155, NDUFB3, PTPRH, NDUFAF6, IGF2BP3, HOOK2, JPT2, AL161668.1, ENSG00000197536, ENSG00000186301, AC011468.5, SLFN11, VPS26B, SBF2-AS1, MSX1, LINC02418, COA6, FXYD1, OLFML1, RABGAP1L,
RNU6-189P, TMEM91, AP005131.2, HMGB2, AC073046.1, POMT2, PHF3, EXOC3L4, AL592431.2, KHDC1-AS1, KCNC4-DT, RALGDS, ENSG00000156273, SMG9, EPN1, PRDX5, FGF13, BTG3, PHLPP1, AP1AR, HECW2-AS1, FSTL3, ACYP2, RHOF, PNO1,
HGS, LRRC25, SLC67A2, SEPTIN7P9, ENSG00000236347, TAS1R1, AC096649.1, ENSG00000238755, ERBIN, OTUD4, DPP4, TPM2, ENSG00000237361, TCF3, MUL1, NEMP2, TYW5, DDIAS, ENSG00000276302, AC127024.3, CLP1, MIR145, SPN, MARCHF5, ZNF805,
DOK2, ASPH, CCT7, BLNK, RPS12, PDSS1, ENSG00000282508, ENSG00000100101, METTL13, ENSG00000228007, NELFA, LMBR1L, CCDC183, HMMR, CDYL, SP3, ENSG00000235811, GGT7, TIMP2, CROCC, LAP3P2, ENSG00000261459, TOLLIP-DT, CYP2C8, SHANK2,
PLCL1, CHD8, UNC79, LCN2, ADD1, ENSG00000258653, IL10RA, SELENOI, ENSG00000224565, CCL15, MIR3190, NAGLU, STAP2, LARP1B, SNHG19, HTR3B, ANKIB1, CSH1, NPHP3, ENSG00000272662, ENSG00000267047, AC140725.1, DVL2, SACK1H, TTLL12,
ASB13, BAZ1A-AS1, CALCRL, RNF170, TAOK3, MIR3189, PLG, DCBLD2, AL031600.2, AC005304.1, LRG1, LRSAM1, AC009961.1, BCAT2, TFR2, BICDL1, ENSG00000228782, FRMD6, AC104123.1, ENSG00000205360, PAPLN, MIR5188, THAP1, TMED10, COL1A1,
PACSIN3, AL354949.1, ENSG00000225513, AP1M1, Z93241.1, AL117335.1, MIPEPP3, ENSG00000256540, LSS, RNPEP, DYM, CKAP2-DT, AC002310.4, GOLGA7B-DT, ENSG00000275875, GPRC5C, ZNF623, AP2M1, ID1, AC007250.1, CYB5A, RPLP1, FASTKD2, C1QTNF1-AS1, HDAC1,
ENSG00000176912, ENSG00000256448, APOC3, SIGLEC15, HAMP, SLCO4A1, AC012368.1, SH3BP2, RARA, ATE1, ZNF417, APOC2, LPGAT1, ENSG00000231584, TMEM51-AS2, THYN1, CCNL1, GPER1, WAS, INIP, PAWR, ENSG00000231471, RHOG, STIM1-AS1, OSBPL9,
RIOX2, TJAP1, RGN, ST6GALNAC2, SCN4A, ENSG00000280987, CAMTA2, CNIH3, ZKSCAN4, SEC11A, ME1, ZNRD2, LYSMD1, DGAT2, RNU5B-4P, PTPRS, AC008667.1, PSMC2, ALG2, CCDC162P, SCAND3-AS1, BACH2, RGL3, LRIG3, HSPA9,
JADE2, VSIG10L, PDE6D, SLC67A1, ENSG00000230992, DGCR8, TBKBP1, PIH1D1, FNDC1, FAM87B, ENSG00000270136, CAMK1, ZNF551, DICER1, DAXX, AOC3, CAMK2D, VIM-AS1, ENSG00000260657, YWHAH, ENSG00000279625, TMEM187, DYNC1LI1, KCNB1, Z94721.1,
CNOT12, GAB3, UBE2E1, GPR160, KMT2E, SCNN1G, AL590302.1, NTAN1, NDUFS1, ENSG00000218180, EBF4, BICRA, EAF1, CCDC144CP, ENSG00000233806, CLDN5, FBXO27, LPIN1, TAFAZZIN, SERPINE1, F2RL3, PXDC1, IL17RB, SPCS1, KCMF1,
AL162591.2, LINC00662, PLCB2, RNU6-92P, CDC34, RPL17P13, MAP1A, PRICKLE1, ARHGEF6, INO80C, PRRT4, FHOD1, PIANP, ACTMAP, CCDC15, RBAK-RBAKDN, AC078850.2, GJB6, AC145285.6, CCDC93, BICD1, LRIG2, MAP3K11, PLEKHB1, NAT14,
ADARB1, RNF125, EOLA2-DT, MYO15A, PLXNB1, HDGF, ENSG00000233730, LINC02983, MMP15, MAPK6, PDK3, AC063962.1, ENSG00000234393, NT5DC2, TIGD5, ENSG00000227832, ENSG00000213344, AC012313.9, H2AC25, AC022182.1, CDC42SE2, SEPTIN2, CCDC88C, C6orf52, RPL28,
SMIM3, MEST, VDAC2, TMEM44, LINC02731, TDP2, ENSG00000273084, SDHA, ID2-AS1, ZNF77, RNU6ATAC32P, SPHK1, MIMS1, LOC100507336, AC020765.2, RARRES1, LINC01586, AEN, TRPC4AP, LINC01956, ZNF517, RNFT1, MAN1A1, BRPF1, TNFRSF14,
ENSG00000259929, WWC1, CEACAM16-AS1, NELFCD, ACOX1, PPP4R3A, DPH6, CSTF1, TMEM11-DT, SUPT3H, CA11, GSTA6P, CFHR4, MRPS25, MCC, ABCG2, P4HB, ZNF444, TRIM16L, TSKU-AS1, ENSG00000274605, AC005753.1, NDUFS4, ENSG00000225975, ENSG00000259641,
H1-0, ENSG00000213077, FAM133B, ITFG2-AS1, DNHD1, ADPGK-AS1, IL9R, ST20-MTHFS, DBIL5P, AL356055.1, GSTO1, AC105105.1, DAO, MIR5094, ENSG00000279491, PPP2R2A, IL40, RITA1, SECTM1, SH3D19, SERP1, ZSWIM3, NCKAP1, BRAT1, MRPL4,
C16orf86, MRPS15, RRP12, SIMC1, RN7SL36P, ENSG00000231856, AC013436.1, POMGNT1, OLFML3, RXRB, MISFA, PIEZO1, KSR1, TTC9C, AP003119.3, NUP214, SMARCA4, MIR1538, AC040170.1, C2orf92, PKNOX1, WHSC1L2P, PTP4A3, PIPOX, TGS1,
TMCC3, ENSG00000279227, SPRED2, RHOBTB2, AC132872.1, ENSG00000266575, GPR78, EFTUD2, SNX24, DERL2, RHPN1-AS1, CRTC3, TTBK2, PTPN5, CFAP157, CDKN2A, CYP2D6, PIP5K1C, C2CD3, SEMA6A, VPS51, COQ10A, TELO2, AC233280.1, H3C13,
CHST13, ZNF529-AS1, GFER, ANAPC15, SEC14L6, AC004233.1, TNRC6A, KDM1B, SERHL, NGLY1, ENSG00000255471, IPO5, AP2S1, RAD51D, ENSG00000279430, SLC35A3, PDCD6, TIMM50, RPS29, FZD1, STAU2, RNA5SP60, IQGAP3, MEAF6, MTCL1,
FZD4-DT, FLJ38576, GMPPA, AL512380.2, CCNT2, LNCOC1, AC005332.7, HMGXB4, RNF41, ABCB9, PSMA3-AS1, AC005614.1, ENSG00000220412, SGSH, NDE1, SLC43A1, VPS13C, HHAT, LONRF3, CAPN1, PRKAR1B-AS1, OSR2, LINC02029, CDK13, SNORA74B,
SLC25A42, ENSG00000272273, AP000786.1, IQGAP1, SMAD3, ADAT2, SLC12A5, PLSCR1, FBXO10, RNU6-821P, LINC02356, IARS1, UBE2H, NETO2, SLFN13, SERTAD2, DNAJC9-AS1, PDLIM5, ABHD14B, DRC3, HERC2P2, LOC105374042, YWHAQ, ATR, ENSG00000262001,
BICDL2, MAPK6-DT, LOC100421257, ENSG00000283679, PRMT1, H2AC7, STRIP2, ZNF367, ENSG00000241146, LINC01038, LRP11-AS1, AC006449.6, BTBD6, ARMC12, CTBP1-DT, PTX3, ANP32E, NIT2, ZNF521, STARD6, CDC26, ENSG00000257878, DRAP1, GUCY1A2, GOPC
